ceramide de novo biosynthesis
Homo sapiens, Harmonizome dataset HumanCyc Pathways

Link: http://humancyc.org/HUMAN/NEW-IMAGE?type=PATHWAY&object=PWY3DJ-12
Set type: pathway
Association: protein-pathway associations from curated pathways
Measurement: association by literature curation

Genes (7):
CERS1, DEGS2, KDSR, SPTLC1, SPTLC2, SPTLC3, SPTSSA
